PMC5842026-mmc3.xlsx-TFs Overlap iTreg Th17-13 Th17 Down And iTreg Down
Homo sapiens, Enrichr library Rummagene signatures

Study: PMC5842026
Set type: gene sets mined from supplementary tables of open-access papers
Resource: https://rummagene.com/

Labelled down (13):
CBX4, IRF2, LBH, KLF2, SMAD3, CCND1, RARG, SATB1, AFF3, KAT2B, PYCARD, POU2AF1, JAZF1
